Organism: Homo sapiens
Source: Harmonizome dataset Pathway Commons Protein-Protein Interactions
Set type: interacting protein
Association: protein-protein associations from low-throughput or high-throughput protein-protein interaction data
Measurement: association by data aggregation

Genes (3):
PSMA7 PTEN COPS5

Set: ECSCR
endothelial cell surface expressed chemotaxis and apoptosis regulator. The protein encoded by this gene is primarily found in endothelial cells and blood vessels, where it is involved in cell shape changes and EGF-induced cell migration. It can enhance the activation of vascular endothelial growth factor receptor-2/kinase insert domain receptor and also promote the proteolysis of internalized kinase insert domain receptor. This gene may play a role in angiogenesis-related diseases. Alternative splicing results in multiple transcript variants. [provided by RefSeq, Jun 2014] (NCBI Entrez Gene Database, 641700)
Link: http://www.ncbi.nlm.nih.gov/gene/641700
